Structure: ring canal
Species: Drosophila melanogaster
Database: Alliance of Genome Resources curated wild-type expression
Description: Cytoplasmic bridge that connects the male or female germline cells in a 16-cell cyst.
Identifier: FBbt:00005409
Parent terms: is a cell component; part of gonad
Child terms with annotated genes: nurse cell ring canal (7)

Genes expressed here (11):
- 14-3-3epsilon (14-3-3epsilon): (adult stage, immunohistochemistry) PMID:12431373
- Arpc1 (Actin-related protein 2/3 complex, subunit 1): (oogenesis stage S9, in situ reporter) PMID:11854308
- Btk (Bruton tyrosine kinase): (adult stage, protein expression) PMID:14976559; (oogenesis, immunohistochemistry) PMID:9660965; 1 more
- btz (barentsz): (adult stage, immunohistochemistry) PMID:11481346; (oogenesis stage S9, immunohistochemistry) PMID:11481346
- cher (cheerio): (adult stage, immunohistochemistry) PMID:12885568
- kel (kelch): (adult stage, immunohistochemistry) PMID:8453663; (oogenesis, immunohistochemistry) PMID:8453663
- Lpin (Lipin): (oogenesis, immunohistochemistry) PMID:20977671
- mago (mago nashi): (oogenesis stage S9, protein expression) PMID:11481346; (adult stage, protein expression) PMID:11481346; 2 more
- pav (pavarotti): (adult stage, immunohistochemistry) PMID:11865028; (adult stage, in situ reporter) PMID:11865028
- qua (quail): (adult stage, immunohistochemistry) PMID:8044841; (oogenesis, immunohistochemistry) PMID:8044841
- Src64B (Src oncogene at 64B): (oogenesis, immunohistochemistry) PMID:9660965; (adult stage, immunohistochemistry) PMID:9660965

Further genes annotated to more specific terms (5):
- hts (hu li tai shao)
- Arp3 (Actin-related protein 3)
- Arpc3B (Actin-related protein 2/3 complex, subunit 3B)
- par-1 (par-1)
- Lasp (lasp)
